Organism: Homo sapiens
Source: miEAA, NPInter mature

microRNAs (13):
hsa-miR-130a-3p, hsa-miR-224-5p, hsa-miR-23a-3p, hsa-miR-23b-3p, hsa-miR-31-3p, hsa-miR-3184-3p, hsa-miR-423-5p, hsa-miR-4254, hsa-miR-4324, hsa-miR-615-3p, hsa-miR-619-3p, hsa-miR-668-3p, hsa-miR-96-3p

microRNA set: MRPL38
